# CDC26

Organism: Homo sapiens
Source: miEAA, NPInter mature

microRNAs (2):
- hsa-miR-31-5p
- hsa-miR-376c-3p
